Organism: Homo sapiens
Source: DGIdb

Targets (8):
- EHMT2 (euchromatic histone lysine methyltransferase 2): DTC
- DRD3 (dopamine receptor D3): inhibitor; GuideToPharmacology
- HTR2A (5-hydroxytryptamine receptor 2A): inhibitor; GuideToPharmacology, TEND, TdgClinicalTrial
- CYP2J2 (cytochrome P450 family 2 subfamily J member 2): PharmGKB
- HTR2C (5-hydroxytryptamine receptor 2C): inhibitor; GuideToPharmacology
- HTR1A (5-hydroxytryptamine receptor 1A): inhibitor; GuideToPharmacology
- DRD2 (dopamine receptor D2): inhibitor; GuideToPharmacology, TEND, TTD, TdgClinicalTrial
- DRD1 (dopamine receptor D1): inhibitor; GuideToPharmacology

Compound: MESORIDAZINE
